# NFKB2 (nuclear factor kappa B subunit 2)

Organism: Homo sapiens
Source: ChEA3 tissue library, breast
Content: genes co-expressed with the factor in samples of this tissue

Co-expressed genes (300):
ZBTB17, PRKD2, RHBDF2, RELB, APBA3, MIIP, HGS, CAPN10, ATG2A, SYMPK, TBC1D17, IRF7, CXXC1, TMEM259, MAP2K7, MED15, MICAL1, TCIRG1, BICRA, TYK2, URGCP, LRCH4, FAM131A, POU6F1, RINL,
RNF207, ARHGEF1, GRAMD1A, ATP13A1, ANO9, SETD1A, TYMP, HSFY1, ANKRD11, XAB2, ARHGAP4, TRMT1, SBNO2, GIMAP1, TJAP1, TRABD, SF3A2, SPPL2B, CCDC88B, HSD11B1L, DMWD, CLASRP, TNFRSF25, POLRMT, FNBP4,
AKAP17A, DUS3L, SMCO4, RP11-274B21.3, CALN1, DCAF15, TNK2, PPP1R12C, DGKQ, GYPE, HDAC10, SLC22A20P, TUBGCP6, CORO1A, C20orf144, LTB, TRAPPC14, DHX34, RP11-231C14.4, SAP25, SPACA6, CCDC9, MIB2, FBLN7, TECPR1,
LMF2, RBMXP1, CFAP97D1, PPARD, GSDMD, REXO1, ZNF775, MAPK8IP3, FASTK, NEURL4, EML3, S1PR4, PNKP, DENND4B, YJU2B, OGFR, B4GALNT4, CAMTA2, ZC3H3, CSNK1G2, PIDD1, FAM193B, RP11-552E4.3, ZNF723, CDK5RAP1,
MED25, PTPN23, ARL8A, RRP7BP, USP11, FHIP2B, RRAS, CC2D1A, ZMIZ2, CIAO3, ACIN1, PLCB2, ZBTB48, SNAPC4, PHF1, ABCA7, SAFB2, RP5-961K14.2, SHFL, FAAP100, ABHD17A, PML, RP11-359H18.2, SUPT5H, RP11-262M14.2,
AL137860.1, LZTS2, CIMAP1B, TMC6, CTA-242H14.1, PLA2G4B, ZNF865, TNFRSF14, HDAC7, GUK1, MTA1, MIER2, FAM163A, ZSWIM4, CLCN7, CSNK1D, KMT2B, ADAMTS10, MID1IP1, SEC14L3, TBPL2, CAPN15, STAT6, TRAF1, MAP1S,
KCNAB2, AMDHD1, MYO9B, APBA2, SIX5, IDUA, CHKB, DDX39A, C1QA, RHOT2, WASH2P, FZR1, CLSTN3, PALD1, PIP5K1C, NLRP1, HEXD, SEMA6B, TRAV8-3, AC026248.1, KDM2B, HSP90AA5P, TOM1, ASPSCR1, RP11-57B24.1,
DMPK, NOC4L, CDK11A, PIF1, AGGF1P8, TEPSIN, COL27A1, RNASE11, MTND2P3, RP11-281O15.5, RP11-444B24.2, PKD1P6, IRF3, ACAP1, RP11-1324A7.2, RCSD1, RP11-548H18.2, AC136352.3, ZNF548, RP11-79J24.1, SKIC2, INTS11, OR2A14, RP11-655B23.1, FAUP2,
RP11-514P8.6, PARP10, RP3-509I19.1, SLC75A1, HSF1, GLI4, CH17-60O17.11, IGHVII-44-2D, AMER2, SF1, PELP1, ZNF725P, POLN, NPIPB11, RIPK3, RABEP2, CEP131, MAP3K11, RRN3P1, RP11-667K14.8, FLVCR1, RP1-15D7.1, AC004854.5, ZDHHC8, TMEM86B,
RP11-756D7.1, OR4C9P, OR56A4, NPIPB5, AE000659.41, ATP1B3P1, LAMTOR3P2, PPP2R5B, RP11-79P5.10, MAS1LP1, RP11-193H5.9, ZNF847P, CSNK1A1P3, OR2A25, PTP4A1P7, ZNF358, NDUFA5P9, XXBAC-BPG13B8.11, GAB4, PMS2P11, NXT1P1, TRAV15, MRPL50P1, MCRIP1, RP11-368M16.8,
RP5-935K16.2, RAB42, CT476828.11, CT476828.22, RP11-688D15.2, SLC12A9, EGFL8, CYTH4, OR9I3P, NPIPB3, MAP3K14, FRG2EP, BBS5, RP11-1109M24.14, RUBCNL, DHRS4, IL4, RP11-641C17.2, RPL5P19, MGRN1, RP11-271K11.1, GPR75, SUCLG2P2, LIME1, SACK1C,
RFNG, SCAF1, ZNF529, IRF9, DOT1L, BAHCC1, ZNF382, RP11-673D15.8, AP000641.1, AKR1B1P8, TUBB8P10, WASH3P, ZNF663P, ATP6V1G1P7, RTEL1-TNFRSF6B, LRRC37A5P, AC093838.4, PLEKHH3, AGGF1P7, RPS7P9, PKD1, RPS27AP14, INPP5E, TP53I13, PHRF1
